# glycogen storage disease XII

Organism: Homo sapiens
Source: Alliance of Genome Resources disease annotations
Evidence codes: IAGP association of genotype and phenotype

A glycogen storage disease that has material basis in homozygous mutation in the ALDOA gene which encodes fructose-1,6-bisphosphate aldolase A, on chromosome 16p11.

Associated genes (1):
- ALDOA (aldolase, fructose-bisphosphate A): implicated, IAGP

Identifier: DOID:0061287
Synonyms: ALDOA Deficiency; ALDOA-RELATED CONDITION; Aldolase A Deficiency; GSD12; GSD XII; Red Cell Aldolase Deficiency
Parent terms: is a autosomal recessive disease; is a glycogen storage disease
